Organism: Homo sapiens
Source: Enrichr library Azimuth 2023
Set type: marker genes of a cell type
Resource: https://azimuth.hubmapconsortium.org/

Genes (9):
ROBO2 MDGA2 CTNNA2 KCNIP4 EPHA6 CADM2 NRG3 EBF1 RALYL

Gene list: Fetal Development-L2-Eye-Ganglion Cells
